# Mesoderm

Organism: Mus musculus
Source: miEAA, miRWalk Organs mature

microRNAs (11):
mmu-miR-291a-3p mmu-miR-153-3p mmu-miR-137-3p mmu-miR-292a-3p mmu-miR-294-3p mmu-miR-363-3p mmu-miR-155-5p mmu-miR-295-3p mmu-miR-293-3p mmu-miR-21a-5p mmu-miR-290a-3p
